Organism: Homo sapiens
Source: SMPDB, Enrichment Map gene sets

Genes (11):
LIPC GPD2 AGPAT1 PLPP1 GPAM PLPP2 LPL GLYCTK GPD1 AKR1B1 ALDH3A1

Pathway: Glycerol Kinase Deficiency
Identifier: SMP0000187
